Organism: Drosophila melanogaster
Source: FlyEnrichr library GO Biological Process GeneRIF
Set type: genes linked to the term through PubMed papers that mention both

Genes (9):
ATP6AP2 Desat1 Esyt2 Gr64e HDAC6 Ilp2 Lsd-2 PKD tra2

Gene list: cellular lipid metabolic process (GO:0044255)
